RAG1 (Homo sapiens): relations recorded in curated interaction databases

RAG1 interacts with APP (BioGRID) [PMID 21244100]; CACYBP (IntAct) [PMID 25036637]; CDC34 (BioGRID) [PMID 19118899]; CIT (BioGRID) [PMID 31586073]; CRK (IntAct) [PMID 17474147]; CUL4A (BioGRID) [PMID 22157821, 36688959]; DCAF1 (BioGRID) [PMID 22157821]; DDB1 (BioGRID) [PMID 22157821]; FKBP5 (IntAct) [PMID 25036637]; H2AC20 (BioGRID) [PMID 20122409]; H2BC21 (BioGRID) [PMID 20122409]; H3-4 (BioGRID) [PMID 20122409]; H3C1 (BioGRID) [PMID 21256161]; H3C10 (BioGRID) [PMID 21256161]; H3C11 (BioGRID) [PMID 21256161]; H3C12 (BioGRID) [PMID 21256161]; H3C2 (BioGRID) [PMID 21256161]; H3C3 (BioGRID) [PMID 21256161]; H3C4 (BioGRID) [PMID 21256161]; H3C6 (BioGRID) [PMID 21256161]; H3C7 (BioGRID) [PMID 21256161]; H3C8 (BioGRID) [PMID 21256161]; H4C1 (BioGRID) [PMID 20122409]; H4C11 (BioGRID) [PMID 20122409]; H4C12 (BioGRID) [PMID 20122409].
RAG1 interacts with H4C13 (BioGRID) [PMID 20122409]; H4C14 (BioGRID) [PMID 20122409]; H4C15 (BioGRID) [PMID 20122409]; H4C16 (BioGRID) [PMID 20122409]; H4C2 (BioGRID) [PMID 20122409]; H4C3 (BioGRID) [PMID 20122409]; H4C4 (BioGRID) [PMID 20122409]; H4C5 (BioGRID) [PMID 20122409]; H4C6 (BioGRID) [PMID 20122409]; H4C8 (BioGRID) [PMID 20122409]; H4C9 (BioGRID) [PMID 20122409]; HMGB1 (BioGRID/HPRD) [PMID 10490593]; HMGB2 (BioGRID/HPRD) [PMID 10490593]; HSP90AA1 (BioGRID) [PMID 22939624]; HSP90AB1 (IntAct) [PMID 22939624]; KPNA1 (IntAct/BioGRID/HPRD) [PMID 8052633, 8777717, 19118899]; KPNA2 (BioGRID/HPRD) [PMID 8016130, 8777717]; MDC1 (BioGRID) [PMID 22942284]; MYC (IntAct) [PMID 21150319]; NCK1 (IntAct) [PMID 17474147]; NUDC (IntAct) [PMID 25036637]; NUDCD3 (IntAct) [PMID 25036637]; PLCG1 (IntAct) [PMID 17474147]; PTGES3 (IntAct) [PMID 25036637]; RAG2 (BioGRID/HPRD) [PMID 8777717, 9036966, 9630231, 14670978, 25745109, 26124138].
RAG1 interacts with RBX1 (BioGRID) [PMID 22157821]; RUNX1 (BioGRID) [PMID 25135298]; SERBP1 (IntAct/BioGRID) [PMID 30021884]; SUGT1 (IntAct) [PMID 25036637]; TP53 (BioGRID) [PMID 27249653]; UBC (BioGRID) [PMID 12629039]; UBE2C (BioGRID) [PMID 12629039]; UBE2D1 (BioGRID) [PMID 19118899, 26124138]; UBE2D2 (BioGRID) [PMID 12629039, 19118899, 20122409, 26124138]; UBE2H (BioGRID) [PMID 19118899, 21256161].
RAG1 is in a complex with RAG2 (CORUM) [PMID 10373515].